Organism: Mus musculus
Source: TFLink, small- and large-scale evidence (part 2 of 4)

Targets, continued:
Sprtn, Ciao2b, Gpr141, Arcn1, Gm42674, Rtcb, Sub1, Cacng8, Eif2b4, Nsrp1, Slc25a15, Pdcd11, Fcrl5, Rab27a, Htra1, Phf5a, Agk, Mzt2, Art1, Rab3d, Slc13a1, Foxc2, Ext2, Ndufa3, Chad,
Eif5b, Mtrex, Nsmf, Wdr11, Trmt2a, Tmem170, Ascc3, Plxnb2, Rad54b, Kbtbd4, Ndc1, Tpmt, Or5a3, Fto, Tmem8b, Ube2s, Slc19a1, Rsph1, Ubald1, Gdap2, Ak6, Zscan22, Cd59a, Ptpn22, Timmdc1,
Asb10, Zswim8, Oprd1, Hnrnpr, Camsap2, Me2, Stx8, Slc38a1, Clk1, Kpna3, Pusl1, Ifi205, Zfp667, Trim65, Coq4, Rab11fip3, Kcnj10, Ap5m1, Zfp825, Nsmce3, Kdm3a, Iffo2, Impact, Hic2, Dync1i2,
Osbpl11, Irs1, Ppara, Dpp7, Bcas2, Coq10a, Rbks, Romo1, Scgb1c1, Xntrpc, Gm21985, Pyroxd1, Cep20, Snx29, 4930522L14Rik, Nop14, Cep295nl, Ramac, Siglece, Tsacc, Usp28, Ldlr, Uimc1, Ppp1r18, Pomt1,
Afg3l2, Med13, Atp6v0a4, Cep83, Ndufa2, Cpt1a, Rrm2, Hspa8, Dpf3, Chchd2, Cdkn2b, Abce1, 6430550D23Rik, Mul1, Tyw1, Ank2, Pdcd6ip, Steap1, Pdss1, Tom1l1, Sec31a, Hilpda, Mfn1, Chchd6, Pcbp3,
Gm44503, Cabcoco1, Rtkn2, Gm10190, Cbs, Snx18, Phka2, Ppp1r3e, Mcfd2, 4930558K02Rik, Gspt1, Prps1, Trim56, Niban1, Reep6, Zfp120, Brms1, Colgalt1, B230307C23Rik, Fam167a, Axin2, Synm, Esyt3, Acsbg1, Ccdc38,
Epb41l2, R3hcc1, Stap2, Ercc3, Kbtbd2, Scd4, Lix1, BC024139, Samm50, H1f3, Ak7, Zfp408, P4ha1, Tut7, Mgme1, Tm4sf19, Col4a2, Dynlt4, Mrpl27, Tmc5, Mthfsd, 2410002F23Rik, Spi1, Ankrd12, Taf8,
Racgap1, Trap1, Mcm7, Cd302, Grn, Smndc1, Cad, Asph, M1ap, Ccl9, Scaf4, Tacc3, Mtpap, Tspan32, Lrrk2, Itpkb, Isoc2b, Lingo3, Mnat1, Fam171a2, Dhx35, Syp, Rab14, Zcchc10, Uqcc1,
Pheta2, Myg1, Tmem38a, Slco2b1, Zbtb2, Dazap2, Ube2t, Lin28b, Mefv, Agap3, Wdr36, Vps26a, Cmbl, Dusp22, Sh3bgrl3, Plin2, Gas6, Sanbr, Ran, Wdr41, Rps6ka1, Mbd5, Sh2d3c, Rnf19a, Adam8,
Dusp15, Rpl37a, Dcp2, Chmp5, Serpinc1, Itpr3, Pde5a, Atp6v1f, Atp4a, A530084C06Rik, Magi3, Kxd1, Sphk2, Lpcat1, Ydjc, Slc25a19, Glt6d2, Ralgds, Ppp1r3f, Ehhadh, Tbc1d10b, Rasgef1a, Mia2, Ppih, Sf3b4,
Dcun1d1, Pcbd2, Sapcd2, Bdh1, Ckb, Scn2b, Txn2, Gnpat, Pdcd2l, Plcxd1, Tcte2, Zfp574, Pafah1b2, Gclc, Polg2, Mmgt1, Col25a1, Tmem60, Snrpd2, Foxa3, Cdc37, Ttc32, Alpk1, Ints9, Commd1b,
Zfp943, Kcnh2, Gm43302, Cep152, Dusp23, Tbc1d12, Rab18, Stk25, Arhgap18, Tfe3, Tnfrsf11a, Zkscan1, Stt3a, Gle1, Plekhg4, Slc36a4, Slc24a5, Rell1, Nt5dc3, Igsf8, Riok2, Rprd1a, Chordc1, Hsdl1, Nbeal2,
Ubl7, Cilk1, Rbpms, E2f8, Efr3a, Entpd7, Prxl2a, Smad3, Tbc1d1, Pum2, Cops9, Crat, Ms4a6b, Pclo, Cd300e, Mindy4, Thumpd3, Med9, Rprd2, Atr, Tmem253, Sgk3, Rarg, Gpat3, Ddx21,
Zc2hc1a, Parp9, Gmeb2, Ppcdc, Dynlrb2, Galnt2, Ap1s3, Cep170, Lcmt2, Rpap3, Dtymk, Gtpbp8, Taf1, Wdr81, Cnnm1, Sh3gl1, Strbp, Eif2ak1, Nop56, Troap, Tpm1, Rgs16, Fcrl1, Jak3, Kifc1,
Tas2r40, Hoxc12, Dclre1a, Lpl, Cped1, Ciao3, 4931422A03Rik, Ccdc73, Fam76a, Hsd11b1, Ckap2l, Pigr, Pdlim4, Cnot4, St6galnac2, Rpl34, Ebna1bp2, Trp53inp2, Urah, Sall4, Eftud2, Mrps2, Tnrc6b, Derl1, Cstad,
Poln, Kdm1b, Tspyl3, Fam13a, Mdga1, Chst3, Dennd10, Hacl1, Cecr2, Idnk, Hspa1l, Trav14-3, Tbrg1, Gpnmb, Wac, Mast2, Cep55, Oaz1, Ppib, Wdr73, Gramd2b, Zscan25, Ift122, Rundc1, H2ac7,
Yaf2, Ndufc2, Cnep1r1, Tppp, AB124611, Dhrs11, Chid1, Snx15, Npr1, Pard6a, Gna13, Hnf1b, Flvcr2, Phlpp2, Dpf1, Fbxl2, Tspan7, Ndor1, Sft2d2, Parg, Appl2, Orai3, Serinc2, Lpp, Rusc2,
Adh5, Pex12, Dvl3, Psmb7, Nrtn, Prdx5, Rex1bd, Bscl2, Kmt5c, Carnmt1, Poli, Phxr4, Ctrc, Nup88, Trmt5, Anp32e, Btbd19, Ephb6, Ormdl3, Il2ra, Mzf1, Hnrnpk, Msh4, Tmem97, Specc1,
Eml2, Capn2, Prkar1b, Gprasp1, Pmp2, Atp1a3, Krtap5-4, Mccc2, Gas7, L3mbtl3, Agtrap, Fam199x, Nuak1, Ifit1, Polg, Zbtb49, Abcb1a, Kat2b, Elf3, Grin1, Zmat3, Herc3, Igsf9, 1700010I14Rik, Gas2,
Grb10, Or52b3, Dgat1, Zeb2, Ndc80, Nop58, Gm10782, P3h2, Frat2, Pgrmc2, Snx21, Klhl18, Slc9a8, Ammecr1l, Itsn1, Lmtk2, Ufm1, Lrrc8a, Ank1, Trappc8, Nab2, Crem, Wdr54, Zfp68, Fam221a,
Rab17, Myo19, Usp34, Bud13, Rpl7l1, Tjp2, Aldh6a1, Uri1, Gtf3c1, F8, Ptger3, Galnt11, Tm6sf1, Tent2, Tbc1d7, Tead3, Hdac1, Ntrk1, Zmynd15, Snapin, Foxj3, Phldb1, Phkg2, Dtwd2, Dip2a,
Tbc1d16, Anapc15, Yeats4, Fkbp9, Exd2, Ifitm6, Edf1, Exoc3, Gata3, Imp4, Myl1, Fh1, Lrig3, Apobec1, Tasor2, Pcca, Ctdp1, Ccnyl1, Plcd3, Irs4, Cox18, Nap1l2, Zbtb40, Tmem9, Sbk3,
Aqp8, Tmed1, Filip1l, Ift52, Chchd7, Trim34b, Rnase10, Mill2, Muc1, Smim11, Bmal1, Adgb, Morn2, Pank4, Adck2, Csnk2b, Acly, H2-DMa, Arhgap23, E130114P18Rik, Pde8a, Bet1l, Dip2c, Mrpl30, Gm10160,
Stard7, Farp2, Slamf1, Ing3, Zfp697, Cracdl, Usp30, Birc5, Mtnap1, Usp22, Myo9b, Nolc1, Bcat2, Ttll4, Faim, Ino80, Map4k1, Pradc1, Leng8, Pop7, Extl1, Gramd4, Napsa, B3glct, Mto1,
Tsen34, Slc4a1ap, Gm14403, Ankfy1, Usp45, Pip5kl1, Pcmtd2, Gsdmd, Abca6, Bin2, Rab22a, Dnajc17, Diablo, Rgsl1, Mief2, Tulp1, Tespa1, Pbrm1, Sft2d1, Zbtb35, Mrpl46, Cmah, Eif3d, Tcf3, Ascc1,
Kcnk6, Naga, Agbl5, Apba1, Sass6, Pdpn, Eef2, Whrn, Adamts3, Atp5po, Utp3, Prob1, Atic, Rnf144b, Abcb4, Fetub, Zfp689, Ift80, Afmid, Nfatc3, Clec4d, Rab3il1, Sell, Greb1l, Ankrd29,
Pdxp, Anks6, Alpl, Noc2l, Prkx, Fbxo31, H2-Aa, Hoxa7, Cacna1c, Mak, Tns3, Septin11, Desi1, Stard3nl, Mrps15, H2-DMb1, Cyp2ab1, Polr1c, Thoc1, Cnnm3, Whamm, Wee1, Icmt, Pde4d, Suco,
Nup43, Aldoa, Trim25, Ywhae, C1qtnf2, Tmbim7, Trappc12, Faap100, Spag7, Mybbp1a, Fam120a, Oas2, Heatr5b, Sgpp1, Hoxb6, Zfp579, Adam11, Zfp30, Msrb3, Champ1, Afg2a, Mcm8, Scml2, Ogfod2, Tbc1d19,
Rgs7bp, Limk1, Me1, Tmtc2, Gm29609, Odf2l, Rdh13, Rcl1, Sesn2, Otub2, Ncf2, Ets2, Ddhd1, Mamdc4, Nucks1, Iffo1, Zfp942, Trim12c, Bloc1s4, Cdca8, Calm5, Usp47, Lpgat1, Rnls, Pgls,
Tg, Ube2k, Rbbp4, 4921504E06Rik, Peak1, C3, Pon3, Pold1, Rnf135, Dusp9, Ier5, Zfp773, Rnf169, Ift172, Setd1a, Mcrs1, Ccnb1, Slc27a2, Alkbh8, Dennd11, Zdhhc21, Asns, Dgkq, Rsl24d1, Abhd12,
Gpx4, Neu3, Usp48, Rps6ka2, Hip1, Sntb2, Smn1, Slc25a5, Bcap29, Atp6ap1, Dnajc27, Gdap1l1, Spata2l, Drap1, Phactr4, Psen2, Slc19a2, Amdhd2, Jkamp, Ddo, Stab2, Ankrd2, Serpinb9, Creb3l2, Col9a3,
Fancm, Trem3, Taf3, Zfp971, Fam216a, Tprkb, Havcr2, Rhebl1, Rhbdd1, Tnfsf13b, Zswim3, Prkacb, Lrrc3, Gm20662, Cmpk2, Eif2b5, Nudt13, Stx2, Fryl, Jade1, Dnmt1, Cxcl9, Ppp1r9a, Slfn8, Nhp2,
Tctn3, Yjefn3, Gm8113, Fam98c, Tnfsf12, Lyl1, Gnat2, Ect2l, Cnn2, Nagpa, Ldlrap1, Dhdh, Glmp, Itpripl1, Etnk2, Tmem204, Rpl18a, Dennd6a, Nup42, H2-T13, Tead2, Tnip2, Tnfrsf26, Phospho2, Imp3,
AI854703, Slc26a11, Septin3, Treml6, Meiosin, Cox6a1, Tfip11, Dipk1a, Cwf19l2, Usp25, Hook3, Abca17, Card14, Ptcd2, Slc9a7, Cenpb, Zfp747l1, Gfra4, Bclaf1, Eif1, Zfyve28, Dhcr24, Ttc1, Dhcr7, Ssu72,
Slc29a1, Adam10, Cers5, Klc2, Lrrc10b, Fyttd1, Tmem128, Mnt, H2aj, Lefty1, Slc12a5, Elapor2, Oip5, Cox20, Cd80, Acad10, Gatad1, Ncbp3, Lypla1, Brdt, Laptm4b, Bbip1, Gm20479, Psme1, Samd8,
Asb8, Slc28a2, Tmem161a, Pcdhga1, 4933406P04Rik, Ndufaf3, Areg, Hmbs, Cytip, Hddc3, Nampt, Acsl4, Fancc, Serpinb12, Zfp60, Galk2, Snrpa, Gm20715, Sel1l, Tpp2, Smim5, Il17rb, Kif2a, Triobp, Fam149b,
Nme1, Brd7, Tfcp2l1, Fimp1, Mcm10, Nmnat1, Atxn7l3b, Zfp787, Bmp2k, Naa38, Ankhd1, Cgnl1, Zbtb34, Tmem270, Fads2, Cln5, Pkp2, Tmem108, Txndc12, Gins3, Icos, Mon2, Tmem116, Bcl3, Hexa,
Tmem38b, Sem1, Hemk1, Inava, Rgp1, Zc3h11a, Farsa, Arf5, Slc66a1, Abhd15, Sema4d, Adss1, Tgfb2, Ppp1r42, Dgcr6, Lyst, Gsta3, Odad3, Mafa, Tnfrsf14, Ulk4, Ranbp1, Cetn2, Vps9d1, Prss27,
Coq8a, Pcp4, Hoxd10, Med25, Uqcc6, Parn, Mylpf, Smchd1, Ca14, Rps19bp1, P2ry13, Bsg, Mepce, 9930022D16Rik, Irf9, Amotl2, Hsd17b11, Abca8b, Acadvl, Myo1b, Kras, Zbtb6, Oacyl, Dus2, Fut10,
Dgke, Ring1, Cdyl2, Ankrd13a, Ube2q2, Pdk3, Riok3, Wdr19, Sar1b, Klra2, Tmsb15b1, Scn3a, Rpl29, Prdm4, Bub1b, Inpp5k, Zbtb8os, Eif1ad, Tle5, Trav15-1-dv6-1, Ifi204, Dmap1, Ctso, Fbxl9, Rfxank,
Pgghg, Fam91a1, Noxo1, Xpnpep1, Znhit2, Spata33, Srd5a3, Endov, Zfp524, Qtgal, Zfp819, Fmnl1, Gfra2, Elovl1, Pip5k1c, Tmem185a, Cracr2a, Zfp664, Prrg1, Eif4ebp1, Cdk5rap3, Eef1akmt4, Cnksr1, Rad23a, Ubc,
Sdc1, Dse, Cyfip2, Cenpf, Abhd16a, Lmna, Siglec1, Fnip1, Sox12, Eps15, Akr7a5, Lrrc57, Gak, Msi2, Tmem82, Trir, Trim36, Commd8, Ly96, Prelid2, Entpd1, Gk, Smim33, Rpl22, Tmem106a,
Tmem14c, Taf10, Pwwp2a, Tpm2, Rlf, Ggnbp1, Top1mt, Olfml3, D8Ertd738e, Bpi, Cebpb, Eloa, Blcap, Catspere2, Ep300, Zfp959, Acp2, 9430069I07Rik, Gabpb2, Chka, Asxl2, Iws1, H2-DMb2, Cygb, Dmpk,
Cox15, Apc, Thrb, Gata4, Kctd6, Lig3, Gpsm1, Rnf2, Kyat3, Pip5k1a, Sacm1l, Slc4a11, Kif3a, Cldn1, Mus81, St8sia4, Patl1, Epc1, Bbof1, Ncln, Zfp839, Cep164, Kif17, Nek8, Pwwp2b,
Rprd1b, Utp4, Plekha4, Pccb, Mis18bp1, Utp14a, Napepld, Kif19a, Itpr1, Padi2, Cep135, Kmt2a, Umad1, Il4i1, Zfp455, Fsip1, Lin7b, Slc1a4, Itgb2, Hcfc1r1, Bnc2, Slc25a20, Ddx54, Egr2, Pdp2,
Klf15, Hipk1, Traf3ip3, Neil1, Dhx15, Zfp335, Pax6, Rnf214, Cdca5, Pld3, Lamtor3, C2cd2, Nuggc, Dnajb5, Ccs, Clspn, Irag1, Uso1, Sgip1, Cadm2, Tubb3, Cnpy2, Micu1, Lrch3, Chadl,
Gpr137c, Prkdc, Txnrd1, Slc35a4, Drc10, Mcm3ap, Otos, Trappc5, Mtr, Obsl1, Igfbp4, Mmadhc, Baz2b, Rufy2, Cox7a2, Ptprs, Irf2bp1, Aplf, Gkap1, Smim15, Edn1, Mettl25b, Mapk8, Hmg20b, Glis3,
Gm42957, Ap3m1, Fam184a, Klf9, Map9, Gm5447, Hcfc1, Pecr, Smcr8, Aldh1l1, Slc60a2b, Plpp6, Mrpl22, Zbtb14, 3110070M22Rik, Oxa1l, Ablim2, Bmpr2, Bsx, Mrpl14, Ptpn13, Fdx1, Acads, Cryz, Gng10,
Fchsd2, Madcam1, Sema6b, Slc16a6, Fbrsl1, Isyna1, Klhl7, Ccdc82, H2ac4, Htra2, Six1, Brd8, Zfp746, Zkscan17, Tef, Tlr12, Eif3k, Cap2, Zc3h10, Elac1, Dnaja2, Rps6ka3, Pld4, Etfbkmt, Derl2,
Ccdc63, Wdr76, Zmym6, Tnfrsf1a, Atp5mg, Mpg, Rexo1, Lrrc74b, Lyzl6, Cplane2, Ndufs6, Ccdc14, Cstf2, Nploc4, Neil3, Taok2, Zmym3, Mmgt2, Afap1, Slc35e1, Rnf185, H1f10, Top1, Capn7, Nup58,
Loxl3, Igf2r, Nudt3, Qtrt2, Rph3a, Tmx2, Mrps10, Fdxr, Brd1, Slc25a44, Rogdi, Mansc1, Qdpr, Josd1, Atg12, Msl3l2, Slc15a5, Ccdc163, Cyp4f17, Rhbdf2, Ogg1, Irgq, Mbp, Ushbp1, Slc71a2,
Ube2m, Zfp111, Arl6ip6, Fhad1, Rwdd2a, Crlf3, Ubr5, Itgb1bp1, Dmac2l, Hoxc6, Arl5c, Trub1, Triap1, Ripor3, Il21r, Dgat2, Ubqln2, Pwwp3b, Cdc34, Ulbp1, Raph1, Arrdc4, B4galnt4, Zscan12, Klf5,
Sbsn, Sfpq, Zfp64, Tmem19, Rom1, Gng2, Kat2a, Rab5c, Arel1, Rnf207, Cep63, Depdc1a, Atg4c, Pld6, Niban3, Commd6, Dele1, Erfe, Vipas39, Lrtm2, H2-Q7, Gpam, Btbd10, Cnst, Lsm14a,
Gne, Xirp1, Ffar4, Eif3l, Ptges, Nudcd1, Stxbp1, Fbxo7, Man2c1, Cntln, Mphosph8, Rasal3, Serpina3g, Mettl9, Jpt2, Snx30, Aatk, Tada2b, Crlf2, Akap1, Scn3b, Erbb3, Isg20l2, Zfp593, Stoml1,
Kank3, Trappc2b, Nadk2, Gm10941, Prnd, Ppwd1, Spx, Ccng1, Slc25a17, Gm20532, Pan3, Hmgcr, Sfrp4, Anapc13, Zmiz1, Sgo1, Herc6, Fastkd1, Casp2, Ciao1, Clip1, Anxa1, Cdr2l, B3gnt9, Gng7,
Pcsk4, Prkab1, Hsp90aa1, Dtx3l, Apaf1, Vash2, Tmem208, Trim47, Prmt3, Tnfsfm13, Ahctf1, Acsl3, Plekhb1, Sil1, Srcap, Gm5431, Ccdc97, Pde8b, Marchf7, Txnrd3, Hars1, Clca2, Insl6, Pals2, Avpi1,
Napb, Dmtf1, Tsc22d3, Cage1, Psmd13, Gstm5, Orc2, Zfp281, Hspe1, Snx10, Herpud2, Plppr3, Pcdhgc3, Nexn, Il15, Ptms, Cntd1, Gtf3c6, Arpin, Crim1, Naa60, Trim46, Szrd1, Ckap5, Ap1s2,
Pip4k2a, Ube3d, Slc2a6, Fam193b, Farsb, Znrf2, Ubqln4, Ik, Cab39l, Dgcr2, Itm2b, Tmem102, Lypla2, Rcc1, Cdip1, Gfap, Rhof, Gnl1, Resf1, Sh2d5, Gorasp2, Ccdc77, Znfx1, St3gal4, Poc1a,
Tnfrsf8, Nfam1, Tom1, Cuedc1, Gnl3l, Mboat2, Rb1cc1, Pam, Tmem256, Mta2, Fancg, Cox7a1, Hax1, Bace1, Epop, Ptges3l, Gsto2, Eaf1, Ext1, Gm26938, Rem2, Hnrnpu, Prss38, Kdr, Il12b,
Setdb2, Pofut4, Eci1, Zfp13, Ccdc86, Sac3d1, Usp32, Nkapl, Plcd1, Kif20b, Capns1, Cyb5d1, Bnip2, Nlk, Erlin1, Psmd7, Setd6, Tfr2, Gm14326, Avil, P4htm, Chst12, Them4, Eya3, Lfng,
Gab1, Trp53bp1, Errfi1, Sack1d, Abcc2, Yars2, Rnf183, Coprs, Tmem132a, Med18, Cox14, Wipf2, Pprc1, Trem2, Tmem184c, Cc2d2a, Rflnb, Aicda, 1700003F12Rik, Plk2, Cdk19, Metap1, C5ar1, Lingo1, Atxn7l2,
Pdp1, Tuft1, Polr2g, Tmem170b, Uba5, D16Ertd472e, Sdhaf2, Myl12b, Mocs2, Uspl1, Syncrip, Ythdc2, Gnl3, Camk2d, Cdadc1, Celf2, Cd93, Atp6v1c1, Camp, Prodh2, Mphosph9, Sec14l5, Gng11, Fbxl13, Tars1,
Khnyn, Daglb, 4933424G06Rik, Pgbd5, Cd86, Zfp791, Leo1, Aars2, Clp1, Pbx4, Peds1, C1qtnf12, Fbxl17, Nkx1-1, Pbld1, Sdhaf4, Pinx1, Rasgrp4, Uqcr11, Chac1, Tpra1, St7l, Fam90a1b, Hcn3, Mrps21,
Mark3, Prim1, Clic4, Rbm38, Cd33, Thtpa, Trim8, Wdr86, Pask, Dcun1d3, Rnf7, Pick1, Wnt6, Wnt1, Fam193a, Nek4, Rps8, H60b, Klhl25, Gpc2, H2ac13, Or6k2, Pik3ip1, Nagk, Bbs1,
Gba2, Zpr1, Frs3, C1rb, Nfs1, Efhc1, Cpap, Agrn, Il12rb1, Tha1, Dbndd2, Spc24, Ndufaf2, Higd1a, Cd300c, Atp5if1, Zc3h7a, Sorl1, Tppp3, Samd11, Gm10643, Lbx1, Fcna, Aagab, Sox30,
Tmem11, Exoc2, Ptpru, Rab44, Phgdh, Mob3a, Scnm1, Vasn, Srebf2, Dctn3, Mlph, Acat3, Rpl6, Spata13, Rbm44, Sdr42e1, Zc3h3, Pdcd4, Maip1, Isg20, Pcgf5, Pbk, Paip2, Elof1, Tagap,
Tubg2, Cpd, Lmtk3, Lmbr1, Sumf1, Dnajc4, Abcb7, Tent4b, Golga2, Dpp9, Zfp422, Pfkp, Hopx, Mex3a, Slc46a3, Gm28047, Pign, Abhd17a, Col4a5, Gucy1a2, Scube1, Macrod2, Inpp5e, Ankrd16, Cbx4,
Mindy3, Tbc1d32, Gpc5, Tmem214, Map6, 4930438A08Rik, Kbtbd8, Abl1, Ssb, Sarnp, 9930111J21Rik2, Ehbp1l1, Tmod3, Hps5, Dcaf1, Arhgap19, Gab2, Gk5, Scn4a, Mroh1, Pde4c, Rbms1, Pank2, Ccl12, Bcl2l11,
Zfp605, Nop10, Spats1, Enc1, Tbx3, Flot1, Heatr6, Galt, Uckl1, Yars1, Pabpc1, Calm4, Dnal1, Tepsin, Cd244a, Nuf2, Atp1b3, Tspoap1, Cd276, Mettl15, Arhgap12, Uqcrb, Gtf3c3, Rhbdl3, Fscn2,
Lrrc73, Gpr176, Unc119b, Panx1, Shprh, Ccdc57, Tomm6, Hsd11b2, Ogfod1, Mlxipl, Ap1m1, Fn3krp, B3galt6, Sf1, H1f8, Trmt61a, 4933430I17Rik, Esrp1, Iftap, Sfxn2, Mphosph10, Prss46, Zmynd19, C1qa, Selenof,
Myadm, Itsn2, Man1a2, Styxl1, Uhmk1, Ndufa1, Nrsn1, Samtor, Stx11, Nol3, Tigd3, E2f7, Dnm3, Eif2a, E2f1, Gm3086, Ppp2r3a, Diras1, Eipr1, Rab8b, Ift70b, Usp9x, Efl1, Fbxo36, Klk1b11,
Phf11, Apbb1, Xpr1, Zfp770, Mrpl51, Foxk2, Irs2, Samd4, Drc11, Anks3, Arid1a, Bicd2, Men1, Ccdc167, A530064D06Rik, Ap2m1, Dusp12, Tlcd3a, Mrpl40, Pym1, Ppard, Wdr89, Stard8, Ifngr2, Map2k5,
Lima1, Casp3, Il6ra, Slc30a5, Smim17, Ccl3, Mdfic, Aldh4a1, Gtpbp10, Hapln4, Dolpp1, Rab40b, Trim28, Zfp438, Acyp2, Mob3b, Calcb, Tmem132e, Tecpr2, Rpl4, Msr1, Iqcb1, Tas1r1, Hbs1l, Bax,
Atp11b, Zfp729a, Ell2, Fam161b, Osbpl1a, Kctd5, Atp6v1d, Spata6, Pigf, Papola, Cfap47, Ttk, Rad51c, Sh3pxd2b, Rnft2, Ergic2, Sec24b, Nit2, Azin2, Pink1, Vsir, Trim7, Ier3, Glis1, Nol4l,
Retreg2, Slc5a3, Arrdc3, Btk, Abhd3, Med26, Rtn4rl1, Msantd2, H2-Q6, Actr1a, Crip1, Fcgr2b, Frrs1, Cbfb, Trmt112, Ptdss2, Abcb6, Plppr2, Prnp, Ube2j1, Tbx6, Lrif1, Pigb, Sgf29, Nhlrc1,
Cdc20b, Clec4n, Serf1, Hyal2, Tln1, Mrm1, Pdxdc1, Nup153, Hspa1b, Ifi206, Ezh1, Hspbap1, Abcg3, Folr1, Tbcd, Phf8, Ipp, Arl1, Tbc1d8, Mettl26, Slx9, Sugct, Polr1f, Rab3b, Ankrd13d,
Icosl, Glcci1, Tpi1, Rere, Gng5, Tmem126b, Nod1, Pik3r6, Pla2g5, Cnrip1, Macir, Abi1, Impdh1, Nbas, Trit1, Tex9, Copg1, Speg, Gata5, Arl11, Xylt1, Mfsd12, Zbtb46, Bmp8a, Zfp92,
Fbxl15, Brms1l, Zfp972, Nvl, Skic3, Stox1, Phf6, Eif2ak4, Scrn2, Ino80d, Ldhb, Arhgef19, Abcc3, Hmg20a, Cd34, Zgpat, Baz1b, Glp2r, Nlrp12, Slc30a1, Rplp2, Lrguk, Zrsr2, Rsph3a, Ap4b1,
Wtap, Galr3, Vwa5a, Tmed8, Arhgap32, Itga4, Crybg2, Ccl5, Mbtd1, Spmap2l, Csf3r, Socs2, Sigmar1, Gstp1, Angptl3, Rpgrip1l, Tmem167, Synj2bp, Hs3st3b1, Dhfr, Asap1, Fnip2, Ankrd50, Gucd1, Creb3l1,
C1ra, Fosb, Ccdc71, Extl3, Armc1, Nusap1, Gmip, Nt5c, Dusp5, Ubap2, Stx6, Ndufaf7, Ppp2r1b, Tmem167b, Gpsm2, Fam124a, Zdhhc20, Srd5a1, Slamf9, Trp53bp2, Psmb6, Chchd3, Ptprn2, Lratd2, Pfas,
Nde1, Ifrd2, Cnot12, 2310057M21Rik, Arhgap11a, Rps13, B4galt4, Ephx3, Ypel4, Rin3, Anapc1, Gmfg, Psmd3, Dexi, Abtb1, Tomm7, Zfp566, Zfp944, Golph3l, Zbed6, Mterf1b, Tmem268, Ndufab1, Rpl35a, Aqp11,
Wsb2, Siglecg, Wrn, Tmem205, Gm12353, Atp5mc3, Adora2b, Sestd1, Slc22a14, Kif26a, Gtpbp4, Aurkaip1, Dzip1, Lipt1, Cryl1, Rictor, Kdelr2, Cggbp1, Gm14322, Dnmt3b, Snx14, Mrpl20, Mapkap1, Fpr3, Spsb3,
Ppp2r5a, Rarres1, Tbl1x, Epha4, D6Ertd527e, Suds3, Rps20, Kcnn3, Cyb5r4, Dph3, Abi2, Tanc2, Asb1, Rrad, Hmox2, Snap29, Ier3ip1, Ak1, Snrk, Abcc1, Tmbim6, Mettl5, Vav3, H2-Eb2, Dmwd,
Rngtt, Ccdc28a, Cst3, Cd52, Ddx1, Nat8f1, Ruvbl1, Lox, Fkbp3, Snrnp48, Opa1, C1rl, Cabyr, Maged2, Mapk8ip2, Clca4b, Sf3b3, Rnf141, Trim41, Map4, Cemip2, Pnldc1, Pwwp3a, Pram1, Tent5b,
Zc3h12d, Mboat1, Flywch2, Dnaaf4, Mtmr10, Lrriq4, Marchf5, Zfp473, Cd207, Gm9955, Ppfia3, Dnajc9, Asphd1, Snd1, Teddm2, Morc3, Dmxl2, Cc2d1a, P2ry14, Hypk, Syt3, St6galnac6, E2f3, Mre11a, Tmem140,
B230217C12Rik, Rapgef6, Gab3, Hoxb3, Antkmt, Senp2, Unc13b, Hint1, Fmr1, Fcer1g, Alkbh4, Ier5l, Vps50, Nr2e3, Dpf2, Gaa, Prkd2, Kif13b, Cul1, Bend4, Zfp868, Or10j5, Pitpnc1, Col7a1, Hsd17b12,
Ube2v1, Nsmce1, Rbfox3, Prdx2, Bcl2l15, Myl12a, Armcx4, Npc2, Rsph9, Slc7a6os, Hnrnpa3, Rbm14, Abcc5, Ptp4a1, Slc25a43, Jade3, Cnnm2, Mapk12, Metap1d, Trappc6b, Garin5a, Dhx30, Zfp948, Oas1b, Ppp4r3a,
Chst8, Sorcs2, Ppm1g, Ankle2, Lyset, Hibch, Spr, Gdf9, Rab2b, Pwp1, Pnp2, Inhca, Pms2, Epn1, Tmod1, Cspg5, Meltf, Cfap53, Srsf9, Sec23ip, Mrs2, Borcs6, Ryr1, Nfkbia, Rac1,
H2ac25, Mllt10, Ccdc174, Znrd2, Usp49, Ctdsp1, Actn1, Slc68a1, Slc38a3, Rhpn1, Magi2, Or10aa1, Anxa2, Ivd, Tubd1, Exosc2, Srp68, Entpd3, Six4, Adprhl1, Impa1, Ppox, Dclk2, Itga9, Pnkp,
Zfp449, Pdcl, Cog8, Tmem138, Mdp1, Zcchc17, Gatad2b, Sf3a1, Eef1g, Mtch1, Ift22, Pdk1, Mtmr6, Fa2h, Clk2, Zfp688, Cox5b, Mrto4, Homez, Ctnnal1, Cdkl1, Nkd2, Trim67, Cfl1, Retreg1,
Rrp8, Zfp267, Poll, Tmem203, Zfp366, Ppig, Papln, Knop1, Cfap299, Btf3l4, Prpf40a, Eif2ak3, Mthfs, Nol8, Hmmr, Inpp5d, Ndufb8, Hck, Rps14, Ndufb5, Trib2, Nmu, Tctn1, Ap4e1, Henmt1,
Rhobtb1, Chpf, Auh, Zswim4, Sap30, Mrtfa, Tomm70a, Sec22a, Erc1, Sec24d, Mynn, Dscc1, Syndig1l, Usp12, Faah, Ptpro, Vcp, Cdh22, Arg2, Rab11b, Nphp4, Fbxw5, Dck, Ggnbp2, Neurl2,
Rpa1, Foxo4, Kctd18, Fbxo45, Rbm47, Cyb5rl, Eif2s3x, Rdh12, Cebpe, Ccne1, Med29, Sra1, Cstb, Zbtb18, Brk1, Ubxn6, Csf2rb, Gins2, Toe1, Mtmr4, Eif4ebp2, Klrb1c, Larp7, Dlgap4, Zfand5,
Smdt1, Mrps5, Gpr180, Edc4, Mttp, Gpr137b, Sars1, Cyth4, Coro1c, Ankrd17, Pomt2, P4ha2, Foxk1, Cacnb2, Garin1a, Selenbp1, Tmem18, Naip2, Smc2, Zfp322a, Ccdc192, Cfap57, Comt, Ubr2, Srsf11,
Zfp956, Prkaa2, Idh3g, Rap1gap, Zfp706, Trip11, Unk, Six2, Gnb1l, Wdr26, Brca1, Tmeff2, Med10, Sirt1, Psd4, Tti1, Ntmt1, Arpc1a, Arpc3, Map2k7, Gstm7, Peli1, Arih1, Cox10, Mapkapk3,
Kif7, Ldaf1, Cdc42ep4, Prc1, Nxpe3, Ywhab, Vps52, Arid3a, Togaram2, Bltp1, Irf7, Ilk, Csrp1, Rtbdn, Rnaset2b, Rabl2, Tmc8, Mydgf, Ikbke, Slc35c1, Tk1, Cpt1c, Smc3, Leng9, Smpd2,
Cep250, Notch4, Tor1b, Snrpb2, Pml, Pfkfb4, B9d1, Eif3m, Ccdc9b, Taz, Pnpo, Marchf6, C2cd5, Tma16, Mmaa, Pimreg, Arhgap21, Chmp1b2, Notum, Eif4g1, Kcne3, Gpsm3, Coil, Rpf1, Rab3a,
Kdm4c, Ero1a, Sh2d6, Ttf2, Adcy9, Gtse1, Prorp, Rnf43, Nabp1, Cdc25b, Cnn3, Ccdc85b, Ncoa1, Zfp672, Slc4a3, Prune1, Plac1, Lmf1, Emc9, Zmynd12, Epm2a, Drd1, Cysltr1, Tmem69, Alg12,
Fbxo34, Aamdc, Gm15557, Cpxm1, Hectd2, Wbp11, Scap, Mtus2, Clcn7, Aanat, Klrg2, Mlycd, Gna15, Akip1, Nr1h2, H2ac15, Styk1, E130208F15Rik, Baz1a, Bola1, Acer2, Add3, Mrpl15, Dclre1b, Sf3b1,
Brd4, Srcin1, Pfkm, Smad2, Als2, Arl5b, Supv3l1, Selenok, Rasgrp1, Baz2a, Evl, Gm3336, Rap2a, Rfx4, Rnf38, Ppp2r1a, Alg1, Kif14, Ankrd22, Shld2, Dapk3, Tulp2, Gpbp1, Tmco1, Mak16,
Cisd1, Als2cl, Zfp39, Cfap46, Mapk14, Tcf24, Chchd5, Klk1b16, Cyb561a3, Mafb, Ece1, Cep19, Klf10, Slc4a4, Srebf1, Samsn1, Ttll12, Dgkz, Glce, Kdm6a, C3ar1, Atp5mc1, Crisp2, Mpzl1, Fuom,
Rnf157, Cyren, Fen1, Gm14137, Dnal4, Izumo4, Adcy10, Gata1, Ndufs3, Gm20708, Dnai2, Tmed10, Cth, Ak8, Srsf10, P2rx7, Akap7, Oscar, Cdc16, Rps6ka4, Vrk1, Arpp19, Mgmt, Lrrc59, Exoc4,
Bend3, Trem1, Dkc1, Dio2, Klhl6, S100a11, Helb, Liat1, Tcf20, Kbtbd11, Kyat1, Rgs1, Btg2, Psmb8, Ebp, Spaca6, L1cam, Nkd1, Rpl18, Etl4, Pds5a, Selenon, Apeh, Bet1, Chrna7,
C1qbp, Ywhag, Rtp4, Tlcd3b, Uap1, Ahnak, Pcna, Ppid, Card9, Ppp5c, Fam20a, Klc3, Prr14l, Spred3, Otud1, Kcnu1, Lrrc40, Chd7, Dimt1, Ube2h, Trps1, Acap2, Agfg2, Cd14, Ift74,
Des, Tmco6, Gart, Sardh, Urm1, Gstm4, Ccdc89, Lynx1, Tecpr1, Cyb5r3, Ykt6, Larp1b, Rasa3, Atp2b1, Fpr2, Rnf126, Fbxw17, Nadsyn1, Phf3, Ms4a6d, Myl6, Bckdhb, Anapc2, Tmem44, Tubb2a,
Gemin8, Hoxa3, Nme2, Jmjd4, Ldlrad3, Grhl1, Pja2, Top6bl, Prpf6, Agl, Mapk15, Tmem131, Rnaseh1, Fam151b, Cd200r1, Sh3yl1, Keap1, Ppp2r5e, Sec24a, Dop1b, Prpf4b, Zfp57, Fmc1, Flrt2, Camta1,
Espl1, Mutyh, Rhot2, Secisbp2l, Clcn2, Rnf130, Cnnm4, Wls, Rock1, Cfap61, Etv3, Pop5, Mrgpre, Cd59b, Cd99l2, B430305J03Rik, S100a13, Xbp1, Sv2a, Sdf4, Yipf2, Ms4a6c, Ppp1r13b, Napg, Ndufaf4,
Cdkn3, Ptpn21, Nucleolin, 1500011B03Rik, Rpl15, Mtif3, Tbc1d31, Fam162a, Ndufa9, Ttc39c, Depdc7, Map3k1, Nup54, U2af1l4, Mtg1, Zfp329, Zfp110, Gstm1, Clpx, Lrrc45, Mfhas1, Fancd2, Nsmce4a, Hmgn1, Tmem229b,
Nup35, Cdca2, Gtf2a2, Acadl, Kiaa1522, Ndufaf8, Phka1, Pxylp1, Tmem169, Tekt1, Thbs3, Reck, Mettl22, Pcid2, Slc35d2, Rbfa, Wasf2, Maea, Banp, Ferry3, Themis3, Megf10, Uprt, Rcsd1, Plagl1,
Ston2, Cd2bp2, Rnf103, Chsy3, Mettl6, Tcte3, Myo18a, Kcnk10, Cnih3, Son, Vrk3, Mast3, Yy1, Fnbp4, Kcnq3, Rab4a, Dctd, Hmgcl, Meiob, Stam, Adgrg1, Rabgap1l, Tert, Itga2b, Trim14,
Socs4, Ift25, Shisa3, Cyth3, Hnrnph3, Htatsf1, Plekhm3, Asgr2, Slc9a3, Prcc, Hacd2, Pde1b, Crisp3, Gdpgp1, Rragc, Ddx31, Syngr1, Cnih1, Lipn, Clptm1, Selenot, Acss1, Pgd, Aatf, Gm14325,
Marcksl1, Slc9d1, C1ql4, Pik3cg, Ranbp9, Inafm2, Eif3e, Zfp160, Vps39, Gm27021, Med12, Asxl1, Nans, Cdc42ep2, Fam161a, Mrm2, Tmem165, Got2, Srp72, Ribc1, Rhov, Amer2, Zfp119b, Pgap4, Renbp,
Set, Uevld, Pcbp4, Slamf8, Pnp, Cxcl3, Cnot7, Wdr4, Npepl1, Zfp82, Mrpl36, Ccz1, Map1lc3b, Rhbdl1, Fzd2, Ube4a, Eef2kmt, Svop, Numbl, Rangap1, Mdc1, Tbl3, Rrp7a, Sh3bp5l, Ddx47,
Chd8, Spmap2, Septin7, Naa25, L3hypdh, Gnat1, Rgmb, Gm527, Klc1, Itga6, Pcnx3, Zfp523, Rbpj, Il1r2, Cd72, Usp33, Cuta, Thumpd2, Tmie, Plek, Supt20, Lst1, Rbm26, Itpka, Yipf1,
Rxylt1, Ostc, Ash2l, Oas1d, Coq3, Plekhg3, Stab1, Acap3, Fem1c, Chpf2, Picalm, Ubiad1, Clec5a, Dtd2, Pmm2, Dennd4a, Phospho1, Gm11175, Usp31, Dcun1d4, Prickle3, H2bc7, Taco1, Tdrd9, Pilra,
Atp6v1e1, Tdrp, Tgfb3, Elf2, Tnfaip8l1, Cdc42bpa, Pbdc1, Ncaph2, Gmppb, Trappc14, Ddt, Nol10, Pold2, Ufd1, Xiap, Zfp768, Brd9, Tubb5, Lmo1, Serpinb7, Slx4, Med30, Zbtb47, Plcg2, Vav1,
Homer3, Zfp36l1, Psmc4, Psph, Trmt6, Rhobtb3, Hs6st1, Zfr2, Axdnd1, Bloc1s3, Dnase1l1, Duoxa1, Uchl1, Carm1, Cflar, Apold1, Eef1a1, Slc25a1, Brwd3, Ythdf3, Ccnt2, Epor, Zbtb10, Minpp1, Tox4,
Atp2c2, Ccdc124, Trafd1, Rhcg, Sec61a1, Thap12, Rab3gap2, Lipt2, Zfp81, Dapk1, Pla2g4a, Pelo, Ganab, Sh3bp5, Tssc4, Ticam2, Trim45, Bcl2l14, Nr5a2, Setd2, Gxylt1, Txnl4b, Mbd3, Arrdc2, Prmt5,
Zfp202, Alyref2, Net1, Cep57l1, Lztr1, Macrod1, Rnf10, Pik3c2a, Tbc1d2, Pcgf6, Nek6, Tnfrsf21, Prcp, Ybx3, Kif4, Gramd1b, Usp20, Ssrp1, Arfgef1, Cbx5, Gm20503, Ctsf, Rnf20, Spin1, Creb3

Transcription factor: Usf2 (upstream transcription factor 2)
